Daapa
Caenorhabditis elegans, Alliance of Genome Resources curated wild-type expression

Embryonic cell of pedigree Daapa.

Identifier: WBbt:0006381
Parent terms: is a body wall muscle cell from D lineage; is a embryonic cell; is a VML muscle

Genes expressed here (4):
- fkh-2 (Forkhead box protein fkh-2): (Nematoda Life Stage, in situ reporter) PMID:11044397
- hlh-1 (Myoblast determination protein 1 homolog): (Nematoda Life Stage, RNA in situ) PMID:7607073
- pes-1 (Forkhead box protein pes-1): (Nematoda Life Stage, in situ reporter) PMID:8162851
- pha-1 (F-box domain-containing protein;FTH domain-containing protein): (Nematoda Life Stage, in situ reporter) PMID:7607088
